Disease: Tachyarrhythmia
Species: Homo sapiens
Database: DisGeNET, curated associations
UMLS: C0080203
Class: Finding

Associated genes (18):
- AHR (aryl hydrocarbon receptor): score 0.30; CTD; 1 papers
- BCHE (butyrylcholinesterase): score 0.30; CTD; 1 papers
- DRD2 (dopamine receptor D2): score 0.30; CTD; 2 papers
- GCG (glucagon): score 0.30; CTD; 1 papers
- GNAS (GNAS complex locus): score 0.30; CTD; 1 papers
- GNRH1 (gonadotropin releasing hormone 1): score 0.30; CTD; 1 papers
- HTR4 (5-hydroxytryptamine receptor 4): score 0.30; CTD; 1 papers
- INS (insulin): score 0.30; CTD; 1 papers
- KNG1 (kininogen 1): score 0.30; CTD; 1 papers
- LEP (leptin): score 0.30; CTD; 1 papers
- LHB (luteinizing hormone subunit beta): score 0.30; CTD; 1 papers
- RYR2 (ryanodine receptor 2): score 0.30; CTD; 1 papers
- SCT (secretin): score 0.30; CTD; 1 papers
- TNF (tumor necrosis factor): score 0.30; CTD; 1 papers
- TRH (thyrotropin releasing hormone): score 0.30; CTD; 1 papers
- VIP (vasoactive intestinal peptide): score 0.30; CTD; 1 papers
- VAV3 (vav guanine nucleotide exchange factor 3): score 0.30; CTD; 1 papers
- GAL (galanin and GMAP prepropeptide): score 0.30; CTD; 1 papers
